regulation of phosphatidylinositol 3-kinase signaling (GO:0014066)
Danio rerio, FishEnrichr library GO Biological Process GeneRIF Predicted zscore

Set type: genes predicted for the term from their co-expression with genes already linked to it

Genes (75):
mmp2, creb3l2, igf2b, mmp11a, macf1a, fzd2, ldb2a, itga8, f10, hspg2, il6st, foxo1a, tbx2b, adgrg6, hes1, col12a1b, dpt, myo1ea, ctsk, gna12a, pdgfrb, cdon, plxnb2a.1, itgb1a, met,
acvrl1, yap1, kremen1, myo1b, kitlga, pkd2, sox9a, mmp14b, scube3, ccdc80, adgra2, hapln1a, scn1ba, sdc2, isl1a, ltbp3, smad1, fgfr2, sox5, runx1, prdm5, piezo1, pdgfra, myo5b, foxo4,
fn1b, quob, tgfb3, zbtb4, fosl2, cyp26b1, socs3a, klf6a, csrp1a, dio2, lrp5, tgfb1a, mmp14a, nes, serpine1, col12a1a, clu, il4r.1, jag1b, ednraa, myo1cb, myh10, ddit3, erbb2, lbx2
